Organism: Homo sapiens
Source: ChEA3 tissue library, skin
Content: genes co-expressed with the factor in samples of this tissue

Co-expressed genes (300):
DDX50P1, PNISR, ZNF667, ZNF789, SCAND2P, SERPINA10, CACNG8, ZNF528, NKTR, RPS20P22, GALR1, TRIM52, PPIP5K2, IFT81, TRA2B, MDM4, SPIRE2, PCDHA4, CTD-2554C21.2, ZNF621, L2HGDH, VN1R82P, AGO3, LRRC37BP1, CDIN1,
ZNF207, WHAMMP2, HERC2P5, HERC2P8, EYS, RP11-46I8.1, ZNF891, CHORDC1, GLIPR1L2, SRSF10, ZNF431, C12orf76, CYCSP10, SMAD2, RP13-483F6.2, MTCYBP2, WDR17, RBM39, RABGAP1L, KLB, ORC4, RP11-182J1.11, TRBV26OR9-2, SFPQ, TOGARAM2,
MYSM1, BMPR1A, NIBAN3, YAF2, ZNF8, PIGFP2, COL28A1, TUT4, ST13P4, ZNF26, ALG10B, SSTR2, RGPD5, CDKL5, TTC14, PPP5D1P, OPHN1, DCAF16, RRN3P1, DHX36, PTBP2, RNPC3, ZNF605, HELB, RBM26,
RP11-177A2.5, ACBD7, ZNF451, XKR9, MARCHF6, CEP43, SFXN5, LUC7L3, GOSR1, PPP1R12BP2, ZNF844, RP11-153M7.3, MMS22L, HERC2P9, ZNF587, RP11-94P14.1, N4BP2L2, CTCFL, FAM47E, CENPC, HDIP1, RP11-252A24.2, FAM227A, SLC35E3, PCDHA9,
RSRC2, NRDE2, NUDCD2, TMEM89, RP11-307A17.2, MAPKAPK5, RP11-74M13.4, ZNG1A, VMP1, RPAIN, ZBTB8B, CCDC14, USP49, ZNF814, RP11-241J12.1, RPS6KA5, PARP15, FTO, ACSM2B, TFPI, ATRX, RP11-124L9.2, GCSAML, RNF125, ZNF154,
SYCP1, DLEU1, KCNB1, DMAC2L, ANGEL2, CNKSR3, ZNF519, PDE6A, EPM2AIP1, ABI2, MCF2L2, SCART1, RP11-286N22.8, SLC9A6, FSD1L, MBD5, ZNF506, ICE2, DMTF1, TAPT1, CLN5, SREK1, SLC2A5, ZNF738, CERT1,
SLC24A2, ZNF780B, RP11-224O19.5, ZNF239, EID3, HNRNPH1, FAM241A, SPDYE16, UBE2CP1, OLA1P3, C12orf60, EEF1B2P3, RP11-270F18.2, ZNF793, ALG11, RP13-150K15.1, NAIP, SFXN2, FRRS1L, POGZ, SFT2D2, ZNF594, SLCO5A1, GTF2H2, HYPK,
PRP4K, DDX5, CCDC30, MORC4, WHAMMP3, RP11-403I13.9, GADL1, POLR1HASP, CCDC144BP, INTS6, ASB3, RP11-407P18.1, FNBP4, CCDC66, NBPF11, CPLANE1, TCTN1, EPC1, WDPCP, ABCB9, ORC6, GEN1, AP4S1, RBM28, SRSF11,
PTGR2, EML6, FAM221A, ZNF37BP, LUC7L, ZNF383, CCDC90B, RNF115, MED28, UGGT2, RP3-449O17.1, CCDC125, AC008072.1, ZNF713, HCAR1, C2orf81, BMS1P1, USP8, CHST6, LINC02898, F2RL3, BAZ2B, SPATA6L, TMEM67, ARID4A,
ZNF141, NOPCHAP1, ARHGAP11B, ZNF714, NF1, KLRD1, ZNF660, ZKSCAN3, TEX9, CYSLTR1, THOC2, POC1B, SEPTIN7P2, IYD, ZNF445, RAD9B, ZBTB25, RP11-804M7.1, ZNF557, RP11-9J18.1, ZNF382, C4BPB, MAPT, ANKRD36B, ACTR3B,
ZFC3H1, BBIP1, TVP23C, CHRNA7, SRSF3, MRPS31P5, ZNF788P, TMEM192, DDX55, ELMO1, KIR3DX1, SLC35A3, AFG2A, HLA-L, G2E3, AOX2P, NCMAP, SPIB, RP11-484L7.2, BOD1L1, ZNF674, POU5F2, CARD8, AP000347.2, TMEM213,
C5AR2, IGSF6, TOR1AIP2, MSI2, RP11-757C15.4, KIAA1328, MTBP, NKAP, ATF7IP2, KIAA0586, QKI, CRYBB2P1, SLC60A2, ZNF562, ACSM2A, AC007040.11, ZNF765, NPAP1, EP400P1, ADGRG2, OPRD1, RSRP1, ZNF556, KYNU, NHLRC2

Transcription factor: ZNF326 (zinc finger protein 326)
